Transcription factor: ZNF680 (zinc finger protein 680)
Species: Homo sapiens
Database: ChEA3 tissue library, circulatory
Content: genes co-expressed with the factor in samples of this tissue

Co-expressed genes (300):
TPRXL POU5F2 TRAPPC3L CCDC171 B3GAT1 PGBD2 CCDC169 KANSL1L ZDHHC15 AP002962.1 ATP10B CHRM5 CCDC122 KIAA0825 RP11-504P24.3 XRCC2 OPHN1 RPAP2 BLOC1S6 LCLAT1 ABO NXNL2 PCDHA4 NOPCHAP1 CYP46A1
CLN5 HTN1 CFAP69 ZNF529 KPNA5 INTU GADL1 FAM241A ANKRD20A19P MTRFR KCNV1 RP11-47I22.4 MIPOL1 LRRTM2 TMEM212 ZNF154 GALR1 ADAM32 NEDD4 NUDT16L2P ZNF37A TMC2 ORC4 ATP9B RP11-749H20.3
ZC3H11D TAC4 SPATA6L SPATA6 SERPINA10 WDPCP PDE6A EFHC1 DDHD1 INO80D SPTLC3 FGF13 TMEM45A EPPIN NHLRC2 RP11-453N18.1 TPH2 KIAA1328 MGAT4C CCDC30 N4BP2L2 ODF2L ZNF471 ZNF431 GPR155
TMEM182 FRK UBN2 ZBTB20 FTO LECT2 ZNF670-ZNF695 MMS22L POTEC SZT2 SFT2D2 ZNF280D SHISA9 FSIP2 ZNF480 ANKLE1 EYS CYSLTR1 STK33 GLB1L3 NECAB1 ACSM2A ASB4 DRC8 ZSCAN30
TEX35 DIP2C-AS1 ABCC9 L2HGDH EFCAB6 CCDC125 BMS1P1 CCDC144A GRIA1 ZNF780B SLMAP FAM228B CPEB3 ADH4 SCART1 RP11-646I6.3 PLEKHA5 KLF8 ALG10B EFCAB3 POU2F1 SHPRH CTD-2554C21.2 CNTNAP2 IGFL4
SRD5A1 AP3B2 PHC3 LHFPL5 TET1 PUS7L SOX5 ZNF445 FBXO15 CYB5R5 PPM1A SYT15 CASD1 KLRD1 CDKL5 LCN15 ARID1B DYNAP STK3 SLC35A3 DPY19L2P2 PRDM5 MORC4 TRMT9B SSBP2
TMEM236 UGT1A7 RP11-33B1.1 PTBP2 KIR3DX1 LNPEP TLCD4 ARID2 ZNF233 C2orf81 TBC1D8B ZNF37BP OLA1P3 RP11-455G16.1 CYP4F11 SYCP1 MBD5 ZNF506 SOX6 ZNF100 MKLN1 C4BPB RP5-1021I20.4 RP11-1023L17.1 UTS2B
FCRL5 AKR1B15 ZNF793 FAM47E TCEANC2 GTF2IP7 ZNF264 ASTN2 TBC1D32 CFAP221 BCO2 RP11-526A4.1 RDH16 SMAD2 CCDC148 GARNL3 NPAP1 UNC80 CTD-2311M21.2 RP5-1000K24.2 PARP15 CFL1P1 ASB3 ZNF708 HACE1
PATE4 IQCF3 RGMA ASPA RP11-307A17.2 HLA-DQA1 CAPS2 ZNF91 INTS6 CCDC144BP ZFP14 VNN3P ZNF546 EFCAB13 TEX9 UNC13C UGT1A1 HAPSTR1 C4orf36 ADAMTSL3 ZNF891 RP11-153M7.3 RBM12B CD180 NFIA
ZNF224 ZNF383 ZBTB44 MAGI2 LINC02898 MUC20 POLR1HASP TIGD1 MYOM3 USF3 CYB5R4 SLC25A36 ZNF347 LYRM7 ZNF788P SYN3 EFCAB5 AL023806.1 IFNW1 RCOR3 KCNJ13 S100PBP GLIPR1L2 HELB SMIM8
RP11-9J18.1 DELEC1 AGO3 ZEB2 PTAR1 CSMD3 RABGAP1L GUCY1A2 ERVW-1 MYSM1 ZBTB25 MTO1 ACSBG1 BRWD1 PTEN RP11-536C10.3 HIPK3 ZNF562 REEP1 CATSPER2 DLEU1 CCDC83 FAM221A DGKH ZNF440
PCCA RAB21 RP11-15J10.8 QKI RP11-358D17.1 SFXN2 ZNF439 AC073333.1 PURA NUFIP2 BAZ2B SACK1F STARD9 ANKRD36BP2 SLC14A2 RP11-157K17.5 ZNF527 GOLGA2P5 CLMN PPP1CB TMEM116 ZNF667 AC024560.3 AC008072.1 PEG3
